Organism: Gallus gallus
Source: Gene Ontology annotations
Aspect: molecular function
Evidence codes: IEA electronic annotation

Genes annotated directly (2):
- MSH2 (mutS homolog 2): contributes to, IEA
- MSH6 (mutS homolog 6): contributes to, IEA

GO term: guanine/thymine mispair binding
Binding to a double-stranded DNA region containing a G/T mispair.
Identifier: GO:0032137
Synonyms: G/T mispair binding; T/G mispair binding; thymine/guanine mispair binding
Parent terms: is a mismatched DNA binding
